# regulation of metallopeptidase activity

Organism: Danio rerio
Source: Gene Ontology annotations
Aspect: biological process
Evidence codes: ISS sequence or structural similarity

Any process that modulates the frequency, rate or extent of metallopeptidase activity.

Genes annotated directly (1):
- svbp (small vasohibin binding protein): involved in, ISS

Identifier: GO:1905048
Parent terms: is a regulation of peptidase activity
